# decreased femur size

Organism: Mus musculus
Source: Mouse Genome Informatics, Mammalian Phenotype annotations of single-gene genotypes

less than average size of the long bone of the thigh (femur)

Genes whose perturbation gives this phenotype (2):
- Nlrp3 (NLR family, pyrin domain containing 3): Nlrp3<tm3.1Hhf>/Nlrp3<+> PMID:22558291
- Galc (galactosylceramidase): Galc<twi>/Galc<twi> PMID:20441793

Further genes annotated to more specific terms (132):
- Acan (aggrecan)
- Aktip (AKT interacting protein)
- Ank (progressive ankylosis)
- Arid4a (AT-rich interaction domain 4A)
- Arsb (arylsulfatase B)
- Asap1 (ArfGAP with SH3 domain, ankyrin repeat and PH domain1)
- B3gat3 (beta-1,3-glucuronyltransferase 3)
- Bgn (biglycan)
- Bmp5 (bone morphogenetic protein 5)
- Bpnt2 (3'(2'), 5'-bisphosphate nucleotidase 2)
- Cbs (cystathionine beta-synthase)
- cby (chubby)
- Cdk10 (cyclin dependent kinase 10)
- Cemip (cell migration inducing protein, hyaluronan binding)
- Chpf (chondroitin polymerizing factor)
- Chst11 (carbohydrate sulfotransferase 11)
- Chsy1 (chondroitin sulfate synthase 1)
- Chsy3 (chondroitin sulfate synthase 3)
- Cilk1 (ciliogenesis associated kinase 1)
- Clec11a (C-type lectin domain family 11, member a)
- Clec2d (C-type lectin domain family 2, member d)
- Clstn3 (calsyntenin 3)
- Col10a1 (collagen, type X, alpha 1)
- Col12a1 (collagen, type XII, alpha 1)
- Col1a1 (collagen, type I, alpha 1)
- Col2a1 (collagen, type II, alpha 1)
- Comp (cartilage oligomeric matrix protein)
- Csgalnact1 (chondroitin sulfate N-acetylgalactosaminyltransferase 1)
- Dh (dominant hemimelia)
- Dmp1 (dentin matrix protein 1)
- Drd2 (dopamine receptor D2)
- Duox2 (dual oxidase 2)
- Dym (dymeclin)
- Egr2 (early growth response 2)
- Epyc (epiphycan)
- Esr1 (estrogen receptor 1 (alpha))
- Evc (EvC ciliary complex subunit 1)
- Evc2 (EvC ciliary complex subunit 2)
- Fam20b (FAM20B, glycosaminoglycan xylosylkinase)
- Fgf23 (fibroblast growth factor 23)
- Fgf9 (fibroblast growth factor 9)
- Fgfr3 (fibroblast growth factor receptor 3)
- Fshr (follicle stimulating hormone receptor)
- Gdf5 (growth differentiation factor 5)
- Ggt1 (gamma-glutamyltransferase 1)
- Ghr (growth hormone receptor)
- Ghrhr (growth hormone releasing hormone receptor)
- Gli2 (GLI-Kruppel family member GLI2)
- Gli3 (GLI-Kruppel family member GLI3)
- Gnas (GNAS complex locus)
- Gpc6 (glypican 6)
- Gper1 (G protein-coupled estrogen receptor 1)
- Gy (gyro deletion region)
- Hells (helicase, lymphoid specific)
- Hoxc10 (homeobox C10)
- Hspg2 (perlecan (heparan sulfate proteoglycan 2))
- hydro
- Ibsp (integrin binding sialoprotein)
- Idua (iduronidase, alpha-L)
- Ifitm5 (interferon induced transmembrane protein 5)
- Ift172 (intraflagellar transport 172)
- Igfals (insulin-like growth factor binding protein, acid labile subunit)
- Il10 (interleukin 10)
- Il6st (interleukin 6 signal transducer)
- Inpp4b (inositol polyphosphate-4-phosphatase, type II)
- Inpp5d (inositol polyphosphate-5-phosphatase D)
- Irs1 (insulin receptor substrate 1)
- Itga10 (integrin, alpha 10)
- Jdp2 (Jun dimerization protein 2)
- Kl (klotho)
- Kpna6 (karyopherin subunit alpha 6)
- Lep (leptin)
- Lepr (leptin receptor)
- Lrrk1 (leucine-rich repeat kinase 1)
- Mc3r (melanocortin 3 receptor)
- Mir140 (microRNA 140)
- Mmp13 (matrix metallopeptidase 13)
- Mmp9 (matrix metallopeptidase 9)
- Mstn (myostatin)
- Msx2 (msh homeobox 2)
- Nabp2 (nucleic acid binding protein 2)
- Nos3 (nitric oxide synthase 3, endothelial cell)
- Notch2 (notch 2)
- Npffr2 (neuropeptide FF receptor 2)
- Npr2 (natriuretic peptide receptor 2)
- Ostm1 (osteopetrosis associated transmembrane protein 1)
- P3h1 (prolyl 3-hydroxylase 1)
- Pappa2 (pappalysin 2)
- Pbx4 (pre B cell leukemia homeobox 4)
- Pbxip1 (pre B cell leukemia transcription factor interacting protein 1)
- Phex (phosphate regulating endopeptidase homolog, X-linked)
- Phospho1 (phosphatase, orphan 1)
- Pign (phosphatidylinositol glycan anchor biosynthesis, class N)
- Pip4k2b (phosphatidylinositol-5-phosphate 4-kinase, type II, beta)
- Pitx1 (paired-like homeodomain transcription factor 1)
- Postn (periostin, osteoblast specific factor)
- Ppib (peptidylprolyl isomerase B)
- Prkg2 (protein kinase, cGMP-dependent, type II)
- Pthlh (parathyroid hormone-like peptide)
- Ptpn11 (protein tyrosine phosphatase, non-receptor type 11)
- Ptpn2 (protein tyrosine phosphatase, non-receptor type 2)
- Rgsc216
- Rgsc5
- Ror2 (receptor tyrosine kinase-like orphan receptor 2)
- Rpl38 (ribosomal protein L38)
- Rpl5 (ribosomal protein L5)
- Runx3 (runt related transcription factor 3)
- Scube2 (signal peptide, CUB domain, EGF-like 2)
- Scube3 (signal peptide, CUB domain, EGF-like 3)
- Sh3pxd2b (SH3 and PX domains 2B)
- Slc10a7 (solute carrier family 10 (sodium/bile acid cotransporter family), member 7)
- Slc13a1 (solute carrier family 13 (sodium/sulfate symporters), member 1)
- Slc39a14 (solute carrier family 39 (zinc transporter), member 14)
- Smpd3 (sphingomyelin phosphodiesterase 3, neutral)
- stm (stumpy)
- Tbx15 (T-box 15)
- Tbx4 (T-box 4)
- tch (tich)
- Tent5a (terminal nucleotidyltransferase 5A)
- Tg (thyroglobulin)
- Thra (thyroid hormone receptor alpha)
- Thrb (thyroid hormone receptor beta)
- Tmem263 (transmembrane protein 263)
- Tmem53 (transmembrane protein 53)
- Traf6 (TNF receptor-associated factor 6)
- Twsg1 (twisted gastrulation BMP signaling modulator 1)
- Uxs1 (UDP-glucuronate decarboxylase 1)
- Vdr (vitamin D (1,25-dihydroxyvitamin D3) receptor)
- Vkorc1 (vitamin K epoxide reductase complex, subunit 1)
- Wdr4 (WD repeat domain 4)
- Xylt1 (xylosyltransferase 1)
- Zfhx4 (zinc finger homeodomain 4)

Identifier: MP:0030825
Synonyms: decreased femoral size; reduced femoral size; reduced femur size; small femur
Parent terms: is a abnormal femur morphology
Child terms with annotated genes: short femur (131); decreased femur weight (2)
